# adult thoracic neuromere

Organism: Drosophila melanogaster
Source: Alliance of Genome Resources curated wild-type expression

Any adult neuromere (FBbt:00052718) that is part of some thoracic segment (FBbt:00000016).

Genes expressed here (2):
- Tdc2 (Tyrosine decarboxylase 2): (adult stage, in situ reporter) PMID:17928454
- AstA (Allatostatin A): (adult stage, immunohistochemistry) PMID:27689358; (adult stage, in situ reporter) PMID:27689358

Further genes annotated to more specific terms (2):
pain, Gr8a

Identifier: FBbt:00111027
Synonyms: adult thoracic ganglion segment; TG segment
Parent terms: is a adult neuromere; is a thoracic neuromere; part of adult thoracic segment; part of adult ventral nerve cord
Child terms with annotated genes: adult prothoracic neuromere (1); adult metathoracic neuromere (1)
